Organism: Rattus norvegicus
Source: Rat Genome Database Pathway Ontology annotations
Evidence codes: IDA direct assay; IEA electronic annotation; IEP expression pattern; IMP mutant phenotype; NAS non-traceable author statement

Genes annotated directly (14):
- Cyp2a3 (cytochrome P450, family 2, subfamily a, polypeptide 3): IDA PMID:12167220; IEA from KEGG
- Cyp2c11 (cytochrome P450, subfamily 2, polypeptide 11): NAS PMID:10879814; IEA from KEGG
- Cyp2b2 (cytochrome P450, family 2, subfamily b, polypeptide 2): NAS PMID:10879814; IEA from KEGG
- Cyp1a2 (cytochrome P450, family 1, subfamily a, polypeptide 2): IDA PMID:6772643; IEA from KEGG
- Cyp2a1 (cytochrome P450, family 2, subfamily a, polypeptide 1): IEP PMID:3818621; IEA from KEGG
- Cyp1a1 (cytochrome P450, family 1, subfamily a, polypeptide 1): IDA PMID:12464257; IEA from KEGG
- Cyp2d2 (cytochrome P450, family 2, subfamily d, polypeptide 2): NAS PMID:14523622; IEA from KEGG
- Cyp2d3 (cytochrome P450, family 2, subfamily d, polypeptide 3): NAS PMID:14523622; IEA from KEGG
- Cyp2b1 (cytochrome P450, family 2, subfamily b, polypeptide 1): NAS PMID:14523622; IEA from KEGG
- Cyp2d1 (cytochrome P450, family 2, subfamily d, polypeptide 1): NAS PMID:14523622; IEA from KEGG
- Cyp1b1 (cytochrome P450, family 1, subfamily b, polypeptide 1): IEP PMID:7744798; IEA from KEGG
- Cyp4b1 (cytochrome P450, family 4, subfamily b, polypeptide 1): IDA PMID:8248926; IMP PMID:9310344
- Cyp2a2 (cytochrome P450, family 2, subfamily a, polypeptide 2): NAS PMID:10879814; IEA from KEGG
- Cyp2d4 (cytochrome P450, family 2, subfamily d, polypeptide 4): NAS PMID:14523622; IEA from KEGG

Genes annotated directly: IEA from KEGG (69):
Gstm5 Cyp3a2 Mgst1 Ugt1a5 Ugt2b Ugt2a1 Aldh1a3 Cyp2d5 Cyp2c23 Ugt2a3 Ugt1a7c Aox2 Ugt1a8 Cyp2c7 Cyp2f4 Cyp2s1 Fmo2 Gsto2 Cyp2c13 Gstm6 Ugt1a2 Aox1 Fmo5 Gsta3 Cyp3a23-3a1
Cyp2b12 Ugt1a3 Adh7 Ugt1a6a Cyp2c12 Gsta4 Cyp2e1 Cyp3a9 Gstk1 Gstp1 Mgst2 Ugt2b1 Gstz1 Gstm4 Cyp2c22 Ugt1a9 Cyp2b21 Adh5 Fmo3 Mgst3 Adh4 Gstm3 Gsta3l1 Ugt1a1 Ephx1
Cyp3a18 Cyp2b3 Fmo4 Maob Gsto1 Gsta5 Adh6 Gstt2 Gstm7 Maoa Gstm2 Aldh3a1 Dhdh Fmo1 Aldh3b1 Gsta2 Gstm1 Gstt1 Ugt2b37

Pathway: phase I biotransformation pathway via cytochrome P450
The major phase I biotransformation pathway for the activation of endogenous and exogenous substances carried out by members of the cytochrome P450 superfamily.
Identifier: PW:0000375
Parent terms: is a phase I biotransformation pathway
